Organism: Drosophila melanogaster
Source: Gene Ontology annotations
Aspect: biological process
Evidence codes: IMP mutant phenotype

Genes annotated directly (4):
- arm (armadillo): involved in, IMP PMID:16224820
- Rho1 (Rho1): involved in, IMP PMID:24535826
- Sec5 (Secretory 5): involved in, IMP PMID:16224820
- Shrm (Shroom): involved in, IMP PMID:24535826

GO term: protein localization to adherens junction
Any process in which a protein is transported to, and/or maintained at the adherens junction.
Identifier: GO:0071896
Synonyms: protein localisation in adherens junction; protein localisation in cell-cell adherens junction; protein localisation to adherens junction; protein localisation to cell-cell adherens junction; protein localization in adherens junction; protein localization in cell-cell adherens junction
Parent terms: is a protein localization to cell-cell junction
